Organism: Homo sapiens
Source: ChEA3 tissue library, pancreas
Content: genes co-expressed with the factor in samples of this tissue

Co-expressed genes (300):
FGF8, CYCSP35, AC091493.1, HMGN1P14, RP11-113I24.1, CTD-2062F14.2, RP5-928E24.4, RP11-43P5.1, RP11-628J14.1, EMX2, AC004386.4, GPR85, DNAJB5P1, PPM1N, MTHFD2P1, RPS3AP46, HTATSF1P1, GBP1P1, SLC25A48, RP11-480O10.2, VN1R8P, PPP1R12BP1, RP5-964H19.2, CDY7P, RP11-159K7.1,
UBE2HP1, GCM1, RP11-266E8.2, AC008686.1, SEC63P2, CTD-2299E8.1, PRAMEF17, RP6-159A1.2, RPL7AP69, GNAQP1, RP11-638L3.4, RP11-329N22.2, RP11-531F16.3, AK6P2, PSMC1P3, MTATP8P2, RP11-350G24.2, OR7E55P, RP11-534I8.1, CELF5, BRD7P1, RP3-455H14.1, RPS5P7, RP11-307L3.2, RP11-382J24.2,
OR8B5P, ZNF736P11Y, AC025263.3, LARP1BP1, FARSBP1, RPGRIP1, RP13-383K5.4, ZNF66, KRTAP5-4, RP11-703I16.3, RP11-1217F2.22, EFR3B, RP11-93O17.2, MSX1, SCUBE1, CTD-3233P19.8, RP11-66N5.2, RP11-472B18.1, RPL22P18, SLC35G3, RP11-420K14.1, CRB1, CDC42SE1, MTND4P13, RP11-548N1.1,
CTAGE12P, OR7E148P, TSPY5P, IMPDH1P6, RP11-104C4.6, OR7E21P, UBTFL9, LMO3, RPS2P45, OR2H2, SDAD1P2, OTUD4P1, ZNF72BP, CD3G, VEZF1P1, AC090453.1, LYPD4, RP4-775C13.1, MARK2P8, OR7E35P, DASS-23B5.1, CDKL1, RPS20P35, IFNL3P1, NDUFB4P2,
UBE2NL, ADRB1, ABC7-42418200C9.1, ZNF284, MTND1P14, PDGFA, GRM3, RP11-364M6.1, SULT1A1, ERHP1, RP11-309P22.1, RP11-532L16.1, NIFKP4, RPL23AP19, RHD, KLLN, TPT1P12, RP1-292B18.1, SYCP3, TBR1, PPP1R2B, MTND2P40, RP11-342F17.2, RP11-883G10.1, HNRNPA1P47,
SDHCP4, UBTFL11, CMB9-14B22.1, ZNF92P2, MTND5P21, WIF1, FAM76A, RP11-503N18.5, CT55, RP3-341D10.1, KXD1, FAM110D, CCNDBP1, KB-1980E6.2, EYA1, BCDIN3D, AC073264.10, FUCA1P1, RPL6P21, DLX6, AC010733.5, SHLD2P2, PPIL6, ALG14, RP11-354K4.1,
RPS3AP5, PCNX2, TPT1P11, CIBAR1P1, TTC39C, RNASEH2B, CTD-2538A21.1, NPM1P14, DCUN1D3, NT5C3AP1, ZNF688, MYADML, RP11-494M8.1, ZNF723, TUBB4BP7, RP11-347H15.2, YWHAQP7, RP11-451G4.2, RP11-473P24.2, NPM1P11, SERBP1P1, AC017078.1, RP11-21G15.1, RP5-994D16.11, RHOXF2B,
TMEM239, RPL7P36, AC004938.5, AC073055.2, TEX56P, OPRK1, HMGB3P5, USF1, MS4A10, GDPGP1, ERBB4, ARIH1, SVIL2P, PGBD4, CNR2, RPS6P21, DDX6P2, GTF2IRD2P1, HNRNPA1P28, RP4-673D20.6, WNT3, SRGAP2B, SLC13A1, CD47, AKAP17BP,
RP11-792A8.3, FGF18, SHCBP1L, AICDA, CCNL2P1, MIR9-1HG, INTS6, SPMIP2, CACNG2, ENO4, MYO3B, RAD51AP1P1, ZNF285, RP4-791C19.1, MARVELD2, CSF2RA, SLC60A2P1, EIF2S2P5, RP11-474L11.5, RP11-163G10.2, SDC3, CNDP1, SALL3, RP11-608O8.2, PMS2P5,
RP1-34L19.1, RP11-383G6.4, BAG4, RP11-349N19.2, YWHAZP3, KLHL34, RPL4P1, ZNF849P, ZNF733P, SCRG1, CFAP53, OFD1P17, RP11-256K7.1, AC015688.3, PSG2, HSP90AB3P, STAR, NAP1L1P2, NDUFAF4P2, ZNF519P3, ST13P3, GSTA9P, IL5RA, HNRNPA1P23, RP11-466F5.9,
PGK1P2, RP11-179A10.2, SERAC1, AC013470.6, RPL7AP64, RP11-129B9.1, TUBBP2, RPL7AP31, GAN, RP11-613H2.2, RP11-123C21.2, RPL23AP48, EEF1GP3, ELAVL3, HS3ST3B1, LILRA5, ADNP, MS4A2, RP11-694O4.1, CSRP3, RP11-112N23.1, EEF1A1P31, SPATA6, BROX, TNIP3,
RP11-359H18.2, PPIAL4G, RP11-462L8.2, AC108039.1, ZNF680P1, RP11-516A11.1, USP44, NKX3-1, SHLD2P1, RP11-362F19.2, RP11-114M5.1, BNIP3P8, SENP2, MTND5P29, FMR1, ZNF736P1Y, RP11-39C10.1, KIAA1210, IBA57, TPM4P1, PRSS3P1, GPATCH2, TMPRSS11B, ATP8A2P2, LRRC37A

Transcription factor: MYOG (myogenin)
